Disease: TNF receptor-associated periodic syndrome
Species: Homo sapiens
Database: Alliance of Genome Resources disease annotations
Description: An autoinflammatory disease characterized by recurrent fever, abdominal pain, localized tender skin lesions, arthralgia and myalgia associated with skin, joint, ocular and serosal inflammation that has material basis in heterozygous mutation in the TNFRSF1A gene on chromosome 12p13.
Identifier: DOID:0090018
Synonyms: autosomal dominant familial periodic fever; familial hibernian fever; FHF; FPF; hibernian fever; TNF receptor 1-associated periodic syndrome
Parent terms: is a autosomal dominant disease; is a autoinflammatory disease; is a Hereditary Autoinflammatory Diseases
Evidence codes: IAGP association of genotype and phenotype; IEA electronic annotation

Associated genes (1):
- TNFRSF1A (TNF receptor superfamily member 1A): implicated, IAGP | implicated via orthology, IEA based on Tnfrsf1a (Mmu)
